CALU
Homo sapiens, miEAA, NPInter mature

microRNAs (132):
hsa-miR-103a-2-5p, hsa-miR-106a-3p, hsa-miR-106b-3p, hsa-miR-107, hsa-miR-1193, hsa-miR-122-3p, hsa-miR-1224-3p, hsa-miR-1236-3p, hsa-miR-1258, hsa-miR-125b-2-3p, hsa-miR-1260a, hsa-miR-1260b, hsa-miR-1283, hsa-miR-1294, hsa-miR-1298-5p, hsa-miR-1304-5p, hsa-miR-132-3p, hsa-miR-140-3p, hsa-miR-141-3p, hsa-miR-149-3p, hsa-miR-150-3p, hsa-miR-154-3p, hsa-miR-155-3p, hsa-miR-15a-3p, hsa-miR-15b-3p,
hsa-miR-16-1-3p, hsa-miR-17-3p, hsa-miR-181c-3p, hsa-miR-181d-5p, hsa-miR-188-3p, hsa-miR-18a-3p, hsa-miR-18b-3p, hsa-miR-1910-5p, hsa-miR-193a-3p, hsa-miR-193b-3p, hsa-miR-194-5p, hsa-miR-195-3p, hsa-miR-199a-3p, hsa-miR-199b-3p, hsa-miR-200a-3p, hsa-miR-200c-3p, hsa-miR-202-3p, hsa-miR-205-3p, hsa-miR-2052, hsa-miR-2053, hsa-miR-20a-3p, hsa-miR-20b-3p, hsa-miR-212-3p, hsa-miR-214-3p, hsa-miR-216a-3p,
hsa-miR-218-1-3p, hsa-miR-219a-1-3p, hsa-miR-222-3p, hsa-miR-27b-3p, hsa-miR-300, hsa-miR-302c-3p, hsa-miR-3064-5p, hsa-miR-30a-3p, hsa-miR-30d-3p, hsa-miR-30e-3p, hsa-miR-3119, hsa-miR-3129-5p, hsa-miR-3130-3p, hsa-miR-3140-3p, hsa-miR-3144-3p, hsa-miR-3148, hsa-miR-3177-3p, hsa-miR-3190-5p, hsa-miR-3191-3p, hsa-miR-328-3p, hsa-miR-335-3p, hsa-miR-33a-3p, hsa-miR-33b-3p, hsa-miR-34a-3p, hsa-miR-362-3p,
hsa-miR-369-3p, hsa-miR-377-3p, hsa-miR-381-3p, hsa-miR-424-3p, hsa-miR-4256, hsa-miR-4273, hsa-miR-4275, hsa-miR-4282, hsa-miR-4289, hsa-miR-4291, hsa-miR-4318, hsa-miR-4326, hsa-miR-4458, hsa-miR-4500, hsa-miR-455-3p, hsa-miR-487a-3p, hsa-miR-493-3p, hsa-miR-495-3p, hsa-miR-497-3p, hsa-miR-500a-3p, hsa-miR-511-5p, hsa-miR-512-3p, hsa-miR-513a-3p, hsa-miR-519a-3p, hsa-miR-519b-3p,
hsa-miR-519c-3p, hsa-miR-519d-3p, hsa-miR-520d-3p, hsa-miR-520g-3p, hsa-miR-520h, hsa-miR-524-3p, hsa-miR-526b-3p, hsa-miR-548m, hsa-miR-548t-5p, hsa-miR-550a-3p, hsa-miR-551b-3p, hsa-miR-561-3p, hsa-miR-577, hsa-miR-624-3p, hsa-miR-625-3p, hsa-miR-626, hsa-miR-628-3p, hsa-miR-631, hsa-miR-636, hsa-miR-6504-5p, hsa-miR-655-3p, hsa-miR-661, hsa-miR-6838-5p, hsa-miR-7-2-3p, hsa-miR-761,
hsa-miR-802, hsa-miR-922, hsa-miR-92b-3p, hsa-miR-93-3p, hsa-miR-934, hsa-miR-943, hsa-miR-98-5p
